Gene list: PMC7046734-41467 2020 14931 MOESM4 ESM.xlsx-STR-specific down-regulated-Gene Symbol
Species: Homo sapiens
Database: Enrichr library Rummagene signatures
Study: PMC7046734
Set type: gene sets mined from supplementary tables of open-access papers
Resource: https://rummagene.com/

Labelled down (81):
ABCC6, ACLY, ACY1, ADD1, AKT2, ANKRD35, AREL1, ARPP21, ATP2B1, ATRNL1, CACNA2D3, CACNB3, CAMK2B, CASD1, CDK17, CELF1, CNR1, CNST, DDIT4L, DHRS3, DLGAP3, DOCK4, DUSP18, ENPP5, EPYC,
FBXL16, FPGT, GABRA6, GASK1B, GPR155, GPR83, GSK3B, IL17RC, IVNS1ABP, JSRP1, KCNAB1, KDM4B, LARP7, LPCAT4, LZTS3, MLLT10, MTPN, NCKAP1, NETO2, NFX1, NTRK3, PDE10A, PHEX, PITPNM2, PLCB1,
PRADC1, PRKCB, PRKCI, PTCD1, PTPN7, RBP4, RHOBTB2, RPS6KA4, RPS6KA5, RYR1, SEC14L1, SFXN1, SIPA1L3, SLC25A23, SLMAP, SMG5, SPNS1, ST3GAL2, ST8SIA3, STRN, TBC1D4, TBC1D8, THSD7A, TMOD1, TOMM70,
TPST1, UBQLN4, USF1, WNT8B, XXYLT1, ZFYVE28
